Disease: familial atrial fibrillation 7
Species: Homo sapiens
Database: Rat Genome Database disease ontology annotations
Description: A familial atrial fibrillation that has material basis in heterozygous mutation in the KCNA5 gene on chromosome 12p13.32.
Identifier: DOID:0061376
Synonyms: ATFB7; KCNA5-related condition
Parent terms: is a familial atrial fibrillation; is a autosomal dominant disease
Evidence codes: EXP inferred from experiment; IAGP association of genotype and phenotype

Genes annotated directly (1):
- KCNA5 (potassium voltage-gated channel subfamily A member 5): EXP from CTD; IAGP from ClinVar; IAGP from OMIM; 13 more
